Organism: Homo sapiens
Source: miEAA, miRTarBase mature

microRNAs (3):
hsa-miR-17-5p, hsa-miR-211-5p, hsa-miR-218-5p

microRNA set: KCNMA1
